Gene set: DG(22:2n6/0:0/22:5n3)
Species: Homo sapiens
Database: Harmonizome dataset HMDB Metabolites of Enzymes
Link: http://www.hmdb.ca/metabolites/HMDB56349
Set type: metabolite
Association: protein-metabolite associations by manual literature curation
Measurement: association by literature curation

Genes (108):
- AGK (acylglycerol kinase)
- AKAP13 (A-kinase anchoring protein 13)
- ARAF (A-Raf proto-oncogene, serine/threonine kinase)
- ARHGAP29 (Rho GTPase activating protein 29)
- ARHGAP45 (Rho GTPase activating protein 45)
- ARHGEF2 (Rho/Rac guanine nucleotide exchange factor 2)
- ARHGEF28 (Rho guanine nucleotide exchange factor 28)
- AWAT1 (acyl-CoA wax alcohol acyltransferase 1)
- AWAT2 (acyl-CoA wax alcohol acyltransferase 2)
- BRAF (B-Raf proto-oncogene, serine/threonine kinase)
- CDC42BPA (CDC42 binding protein kinase alpha)
- CDC42BPB (CDC42 binding protein kinase beta)
- CDC42BPG (CDC42 binding protein kinase gamma)
- CDIPT (CDP-diacylglycerol--inositol 3-phosphatidyltransferase)
- CDS1 (CDP-diacylglycerol synthase 1)
- CDS2 (CDP-diacylglycerol synthase 2)
- CEL (carboxyl ester lipase)
- CHPT1 (choline phosphotransferase 1)
- CIT (citron rho-interacting serine/threonine kinase)
- DAGLA (diacylglycerol lipase alpha)
- DAGLB (diacylglycerol lipase beta)
- DEF8 (differentially expressed in FDCP 8 homolog)
- DGAT1 (diacylglycerol O-acyltransferase 1)
- DGAT2 (diacylglycerol O-acyltransferase 2)
- DGAT2L6 (diacylglycerol O-acyltransferase 2 like 6)
- DGKA (diacylglycerol kinase alpha)
- DGKB (diacylglycerol kinase beta)
- DGKD (diacylglycerol kinase delta)
- DGKE (diacylglycerol kinase epsilon)
- DGKG (diacylglycerol kinase gamma)
- DGKH (diacylglycerol kinase eta)
- DGKI (diacylglycerol kinase iota)
- DGKK (diacylglycerol kinase kappa)
- DGKQ (diacylglycerol kinase theta)
- GAL3ST1 (galactose-3-O-sulfotransferase 1)
- GMIP (GEM interacting protein)
- KSR1 (kinase suppressor of ras 1)
- KSR2 (kinase suppressor of ras 2)
- LIPC (lipase C, hepatic type)
- LIPE (lipase E, hormone sensitive type)
- LIPF (lipase F, gastric type)
- LIPG (lipase G, endothelial type)
- LPL (lipoprotein lipase)
- MOGAT1 (monoacylglycerol O-acyltransferase 1)
- MOGAT2 (monoacylglycerol O-acyltransferase 2)
- MOGAT3 (monoacylglycerol O-acyltransferase 3)
- MYO9B (myosin IXB)
- PCYT1A (phosphate cytidylyltransferase 1A, choline)
- PGS1 (phosphatidylglycerophosphate synthase 1)
- PITPNM1 (phosphatidylinositol transfer protein membrane associated 1)
- PLCB1 (phospholipase C beta 1)
- PLCB2 (phospholipase C beta 2)
- PLCB3 (phospholipase C beta 3)
- PLCB4 (phospholipase C beta 4)
- PLCD1 (phospholipase C delta 1)
- PLCD3 (phospholipase C delta 3)
- PLCD4 (phospholipase C delta 4)
- PLCE1 (phospholipase C epsilon 1)
- PLCG1 (phospholipase C gamma 1)
- PLCG2 (phospholipase C gamma 2)
- PLCH1 (phospholipase C eta 1)
- PLCH2 (phospholipase C eta 2)
- PLCZ1 (phospholipase C zeta 1)
- PLEKHM1 (pleckstrin homology and RUN domain containing M1)
- PLEKHM3 (pleckstrin homology domain containing M3)
- PLPP1 (phospholipid phosphatase 1)
- PLPP2 (phospholipid phosphatase 2)
- PLPP3 (phospholipid phosphatase 3)
- PNLIP (pancreatic lipase)
- PNLIPRP1 (pancreatic lipase related protein 1)
- PNLIPRP2 (pancreatic lipase related protein 2 (gene/pseudogene))
- PNLIPRP3 (pancreatic lipase related protein 3)
- PNPLA2 (patatin like domain 2, triacylglycerol lipase)
- PNPLA3 (patatin like domain 3, 1-acylglycerol-3-phosphate O-acyltransferase)
- PNPLA4 (patatin like domain 4, phospholipase and triacylglycerol lipase)
- PRKCA (protein kinase C alpha)
- PRKCB (protein kinase C beta)
- PRKCD (protein kinase C delta)
- PRKCE (protein kinase C epsilon)
- PRKCG (protein kinase C gamma)
- PRKCH (protein kinase C eta)
- PRKCI (protein kinase C iota)
- PRKCQ (protein kinase C theta)
- PRKCZ (protein kinase C zeta)
- PRKD1 (protein kinase D1)
- PRKD2 (protein kinase D2)
- PRKD3 (protein kinase D3)
- RAF1 (Raf-1 proto-oncogene, serine/threonine kinase)
- RAPGEF2 (Rap guanine nucleotide exchange factor 2)
- RASGRP1 (RAS guanyl releasing protein 1)
- RASGRP2 (RAS guanyl releasing protein 2)
- RASGRP4 (RAS guanyl releasing protein 4)
- RASSF1 (Ras association domain family member 1)
- ROCK1 (Rho associated coiled-coil containing protein kinase 1)
- ROCK2 (Rho associated coiled-coil containing protein kinase 2)
- SGMS1 (sphingomyelin synthase 1)
- SGMS2 (sphingomyelin synthase 2)
- SLC27A1 (solute carrier family 27 member 1)
- STAC3 (SH3 and cysteine rich domain 3)
- TNS2 (tensin 2)
- TRPC3 (transient receptor potential cation channel subfamily C member 3)
- TRPC6 (transient receptor potential cation channel subfamily C member 6)
- TRPC7 (transient receptor potential cation channel subfamily C member 7)
- UNC13A (unc-13 homolog A)
- UNC13B (unc-13 homolog B)
- UNC13C (unc-13 homolog C)
- VAV2 (vav guanine nucleotide exchange factor 2)
- VAV3 (vav guanine nucleotide exchange factor 3)
